# positive regulation of cytoskeleton organization

Organism: Mus musculus
Source: miEAA, miRPathDB GO Biological process mature

microRNAs (5):
mmu-miR-142a-5p, mmu-miR-186-5p, mmu-miR-1a-3p, mmu-miR-206-3p, mmu-miR-222-3p
